tRNA methylthiolation
Drosophila melanogaster, Gene Ontology annotations

The addition of a methylthioether group (-SCH3) to a nucleotide in a tRNA molecule.

Identifier: GO:0035600
Parent terms: is a tRNA modification
Aspect: biological process
Evidence codes: IEA electronic annotation

Genes annotated directly (2):
- CG6345 (uncharacterized protein): involved in, IEA
- CG6550 (uncharacterized protein): involved in, IEA
